glycogen storage disease IXd
Homo sapiens, GenCC gene-disease validity submissions

Identifier: MONDO:0010362

Genes (1):
- PHKA1 (phosphorylase kinase regulatory subunit alpha 1): definitive (x-linked, ClinGen) PMID:1409665 PMID:6020474; strong (x-linked, Genomics England PanelApp); strong (x-linked, Labcorp Genetics (formerly Invitae)) PMID:7874115 PMID:8298647; supportive (autosomal recessive, Orphanet); 1 more
